microRNA set: regulation of microtubule depolymerization (GO:0031114)
Species: Rattus norvegicus
Database: miEAA, GO Annotations indirect mature

microRNAs (1):
rno-miR-181d-3p
